fatty acid elongase complex
Rattus norvegicus, Gene Ontology annotations

A tetrameric complex of four different subunits which catalyzes the elongation of a fatty acid chain 2 carbon units at a time in the synthesis of very long chain fatty acids.

Identifier: GO:0009923
Parent terms: is a membrane protein complex; is a endoplasmic reticulum protein-containing complex; is a transferase complex; part of endoplasmic reticulum membrane
Aspect: cellular component
Evidence codes: IEA electronic annotation; ISO sequence orthology

Genes annotated directly (2):
- Elovl6 (ELOVL fatty acid elongase 6): part of, ISO
- Hsd17b12 (hydroxysteroid (17-beta) dehydrogenase 12): part of, IEA; ISO
